Factor: ZFP69B (ZFP69 zinc finger protein B)
Species: Homo sapiens
Database: GTRD 20.06
Method: at least one ChIP-seq meta-cluster of the factor in the promoter, -1000 to +100 bp from the transcription start site

Bound genes (2467):
AAAS, AARS2, ABAT, ABCA15P, ABCA17P, ABCA3, ABCC10, ABCC3, ABCD3, ABCG2, ABHD12, ABHD13, ABHD14A, ABHD14A-ACY1, ABHD14B, ABHD2, ABL2, AC004233.1, AC004233.2, AC004771.4, AC004895.1, AC004908.2, AC005280.1, AC005332.4, AC005696.1,
AC006213.2, AC006504.7, AC006511.4, AC007780.1, AC008115.1, AC008406.3, AC008572.1, AC008735.2, AC008738.1, AC010198.1, AC010327.5, AC010761.2, AC011466.1, AC011815.1, AC012065.1, AC012615.1, AC013565.3, AC015795.1, AC016738.1, AC016773.1, AC018653.1, AC021016.3, AC022146.2, AC023347.1, AC023790.2,
AC024267.6, AC024581.1, AC025442.1, AC026202.2, AC026803.2, AC027307.1, AC034102.3, AC053503.5, AC067750.1, AC067817.1, AC068418.1, AC069234.5, AC079305.1, AC084018.1, AC084018.2, AC087289.2, AC087521.3, AC087623.2, AC092117.1, AC093503.1, AC103724.3, AC104532.2, AC104564.4, AC104695.4, AC106028.4,
AC107373.2, AC108142.1, AC110285.5, AC113398.2, AC124067.4, AC132872.2, AC135048.3, AC138466.1, AC211433.2, AC245014.1, AC245014.3, ACACA, ACAP3, ACD, ACER2, ACOT7, ACOX2, ACOX3, ACP2, ACP6, ACSS1, ACSS2, ACTR1A, ACTR1B, ACTR2,
ACVR1B, ADAM11, ADAM9, ADAMTSL5, ADAP2, ADGRA2, ADGRB2, ADRA1A, ADRM1, AFAP1L1, AFDN, AFF1, AGO3, AGPAT4, AHCYL1, AIFM1, AIG1, AIMP2, AK4, AKAP10, AKAP11, AKIRIN2, AL020996.1, AL031186.1, AL031848.2,
AL033528.2, AL049597.2, AL078645.1, AL138966.2, AL139286.2, AL161937.1, AL162171.1, AL162311.3, AL355001.2, AL357033.3, AL390254.1, AL451042.1, AL451085.1, AL512625.2, AL606970.1, AL732292.2, ALDH16A1, ALDH1A2, ALDH5A1, ALDOA, ALG1, ALG10, ALG1L1P, ALG3, ALKBH3-AS1,
ALKBH6, ALKBH7, ALS2, AMD1, AMPD3, AMPH, ANAPC5, ANKHD1, ANKHD1-EIF4EBP3, ANKMY1, ANKRD13A, ANKRD18B, ANKRD19P, ANKRD31, ANKRD36, ANKRD42, ANKRD42-DT, ANKRD6, ANKS1A, ANKS1B, ANO8, ANTXR2, ANXA11, ANXA2, AOAH,
AP000936.1, AP001062.2, AP001107.3, AP1G2, AP3B2, AP3M2, AP3S1, AP3S2, AP5M1, APAF1, APH1B, APOLD1, ARB2A, ARF6, ARFGAP3, ARFGEF2, ARHGAP1, ARHGAP24, ARHGAP45, ARHGAP5, ARHGEF12, ARHGEF25, ARID1A, ARID1B, ARID2,
ARID5B, ARL14EP, ARL3, ARL6IP6, ARMC1, ARMC8, ARMCX5, ARMCX5-GPRASP2, ARNT, ARRB1, ASAH1, ASB6, ASB7, ASCC1, ASH1L, ASH2L, ASPHD2, ATAD2, ATAD3A, ATAT1, ATF5, ATF6, ATF6-DT, ATG12, ATG2A,
ATN1, ATOSB, ATP1A3, ATP1B1, ATP2B4, ATP6AP1, ATP6AP1-DT, ATP6V0A1, ATP6V0A2, ATP8B3, ATXN2, AURKA, AVL9, AXIN2, AZIN1, B3GNT3, B4GALNT3, B4GALT1-AS1, B4GALT7, B4GAT1, B4GAT1-DT, B9D1, BABAM1, BACE1, BAG4,
BAIAP3, BANF1, BARD1, BAZ2A, BBX, BCAN-AS2, BCAS3, BCDIN3D-AS1, BCL2L12, BCL2L2, BCL2L2-PABPN1, BCL7A, BCL9, BCR, BCRP8, BDKRB2, BEGAIN, BEND6, BEX1, BHLHE23, BHLHE40-AS1, BIN1, BIVM, BLOC1S1, BLTP2,
BMP1, BMS1, BMS1P4, BMS1P4-AGAP5, BORCS8, BRCA1, BRCC3, BRD4, BRF2, BRI3, BRIX1, BRPF1, BRSK2, BRWD1, BTBD19, BTG1, BTN2A3P, BZW1, C10orf67, C12orf75, C12orf76, C14orf93, C15orf61, C16orf46, C17orf58,
C17orf75, C19orf47, C1orf52, C1orf53, C1R, C2CD5, C2orf92, C3orf52, C4orf36, C6orf58, C6orf62, C8orf76, C9orf78, CA5BP1, CAB39L, CABCOCO1, CABIN1, CABLES2, CACNA1H, CACNB3, CACNB4, CACNG8, CACUL1, CACYBP, CADM4,
CAGE1, CALM3, CAMK2B, CAMK2N1, CAMKK1, CAPN1, CAPN1-AS1, CAPN10-DT, CAPNS1, CAPRIN2, CAPS, CARD19, CARD8, CARS2, CASC9, CASTOR3P, CASZ1, CATSPER2P1, CBFA2T2, CBR3, CBR3-AS1, CBX2, CBX4, CBX6, CC2D1B,
CCAR2, CCBE1, CCDC106, CCDC107, CCDC122, CCDC124, CCDC136, CCDC171, CCDC174, CCDC184, CCDC33, CCDC47, CCDC57, CCDC77, CCDC8, CCDC9, CCL27, CCL4, CCN1, CCNC, CCNE1, CCNG2, CCNI, CCNJL, CCR10,
CCSAP, CCSER2, CCT2, CD2AP, CD47, CDC14A, CDC16, CDC25C, CDC42EP1, CDC42EP4, CDC42SE1, CDIP1, CDK1, CDK16, CDK19, CDK20, CDK5RAP1, CDK5RAP3, CDK7, CDK9, CDKL5, CDKN2A, CDKN2B-AS1, CDKN2C, CDO1,
CEACAM7, CEBPG, CELF1, CELF3, CELF4, CELF6, CELSR2, CENPU, CEP112, CEP162, CEP57, CEPT1, CEROX1, CFAP410, CFL2, CGGBP1, CHD1L, CHD9, CHMP6, CHP1, CHRNB4, CHST11, CIMIP5, CIP2A, CISD3,
CISH, CITED1, CITED2, CKAP5, CLASP2, CLCN6, CLDN14-AS1, CLIC4, CLK2, CLN8, CLN8-AS1, CLOCK, CLPTM1, CLTB, CLTCL1, CLUH, CLYBL, CMC4, CMTR2, CNIH3, CNNM4, CNOT6, CNTLN, CNTNAP1, COIL,
COL1A1, COL20A1, COL7A1, COLEC12, COMMD4, COMTD1, COPS7B, COQ10A, COQ3, COQ4, CORO1A, CORO1C, COX16, COX20, COX6CP7, CPD, CPM, CPSF3, CPSF6, CPT2, CRAT, CRELD1, CROT, CRTAP, CRYBG2,
CRYM, CSHL1, CSK, CSNK1D, CSPG4, CSTF1, CSTF2T, CSTPP1, CT75, CTDP1, CTDSP1, CTNNB1, CTSB, CTSC, CUEDC1, CUL2, CUL3, CUL4A, CUL5, CUL7, CUL9, CYBRD1, CYP1A1, CYP20A1, CYP46A1,
CYRIB, CYTH1, CZIB, CZIB-DT, DACH1, DACT1, DAGLB, DANCR, DAZAP1, DCAF7, DCAKD, DCK, DCP1A, DCPH1, DCUN1D2, DCXR, DCXR-DT, DDIT4, DDX21, DDX31, DDX39A, DDX42, DDX46, DDX47, DDX55,
DEDD2, DEGS2, DELE1, DENND4A, DEPDC1B, DERL1, DESI1, DEXI, DGAT1, DGCR8, DHCR24, DHODH, DHRS12, DHX34, DIP2C, DISC1, DIXDC1, DKFZP434A062, DLG1, DLG3, DLST, DMAP1, DMPK, DMTN, DNAAF19,
DNAAF5, DNAH2, DNAJB1, DNAJB12, DNAJC12, DNAJC18, DNAJC2, DNAJC25, DNAJC25-GNG10, DNAJC3, DNAJC3-DT, DNAJC5, DNAJC6, DNM1L, DNM3, DNMBP, DOC2A, DOCK4, DOCK7, DOCK7-DT, DPH5, DPH5-DT, DPH6-DT, DPP9, DPY19L1,
DPYSL2, DRAM2, DRG2, DSP-AS1, DTWD1, DUSP7, DYM, DYNC1I2, DYNLT2B, DYRK1B, DZIP3, EBF1, EBLN3P, ECE2, ECH1, EDEM1, EEF1A1, EFCAB14, EFCAB7, EFEMP2, EFNB3, EFTUD2, EGLN2, EI24, EIF1AD,
EIF2B4, EIF2D, EIF3H, EIF4A1, EIF4A3, EIF4EBP1, ELAVL2, ELK4, ELL, ELOVL1, ELOVL6, ELOVL7, ELP3, EMB, EMC3, EML2, EN2, EN2-DT, ENDOG, ENKUR, ENO1, ENO3, ENO4, ENPP3, ENSG00000064489,
ENSG00000100101, ENSG00000120709, ENSG00000140650, ENSG00000141979, ENSG00000142539, ENSG00000144455, ENSG00000148362, ENSG00000151327, ENSG00000156273, ENSG00000159247, ENSG00000165121, ENSG00000168852, ENSG00000174840, ENSG00000176124, ENSG00000176222, ENSG00000176700, ENSG00000177822, ENSG00000180019, ENSG00000180385, ENSG00000197182, ENSG00000197536, ENSG00000205794, ENSG00000214369, ENSG00000214546, ENSG00000214826,
ENSG00000215154, ENSG00000215464, ENSG00000215790, ENSG00000223398, ENSG00000223508, ENSG00000224032, ENSG00000224311, ENSG00000225138, ENSG00000225302, ENSG00000225511, ENSG00000225760, ENSG00000225975, ENSG00000226200, ENSG00000226314, ENSG00000226419, ENSG00000227036, ENSG00000227110, ENSG00000228242, ENSG00000228265, ENSG00000228624, ENSG00000228737, ENSG00000228952, ENSG00000229582, ENSG00000229862, ENSG00000230124,
ENSG00000231292, ENSG00000232098, ENSG00000232202, ENSG00000232298, ENSG00000233203, ENSG00000233547, ENSG00000233806, ENSG00000234350, ENSG00000236008, ENSG00000238290, ENSG00000239332, ENSG00000239911, ENSG00000241057, ENSG00000241990, ENSG00000242242, ENSG00000243024, ENSG00000243479, ENSG00000243766, ENSG00000244879, ENSG00000245281, ENSG00000245904, ENSG00000245958, ENSG00000248101, ENSG00000248996, ENSG00000249572,
ENSG00000249650, ENSG00000249740, ENSG00000249776, ENSG00000249898, ENSG00000250299, ENSG00000250629, ENSG00000250762, ENSG00000250770, ENSG00000250938, ENSG00000253320, ENSG00000254732, ENSG00000254779, ENSG00000255050, ENSG00000255330, ENSG00000255508, ENSG00000255568, ENSG00000255864, ENSG00000255966, ENSG00000256164, ENSG00000256377, ENSG00000256594, ENSG00000257135, ENSG00000257488, ENSG00000257800, ENSG00000258311,
ENSG00000258592, ENSG00000258674, ENSG00000258691, ENSG00000258924, ENSG00000259786, ENSG00000260093, ENSG00000260498, ENSG00000260657, ENSG00000260729, ENSG00000260806, ENSG00000260924, ENSG00000261242, ENSG00000261416, ENSG00000261485, ENSG00000262879, ENSG00000264668, ENSG00000265916, ENSG00000266149, ENSG00000267001, ENSG00000267036, ENSG00000267191, ENSG00000267278, ENSG00000267299, ENSG00000267395, ENSG00000267475,
ENSG00000267581, ENSG00000269307, ENSG00000269476, ENSG00000269590, ENSG00000270607, ENSG00000270761, ENSG00000271109, ENSG00000271192, ENSG00000271784, ENSG00000272086, ENSG00000272192, ENSG00000272459, ENSG00000272562, ENSG00000272645, ENSG00000272741, ENSG00000272752, ENSG00000272762, ENSG00000272969, ENSG00000273015, ENSG00000273167, ENSG00000273189, ENSG00000273217, ENSG00000273537, ENSG00000274430, ENSG00000275589,
ENSG00000275948, ENSG00000276609, ENSG00000276784, ENSG00000277108, ENSG00000277444, ENSG00000277460, ENSG00000278013, ENSG00000278982, ENSG00000279086, ENSG00000279422, ENSG00000279584, ENSG00000279901, ENSG00000280132, ENSG00000280161, ENSG00000280194, ENSG00000280426, ENSG00000280778, ENSG00000281126, ENSG00000283189, ENSG00000283234, ENSG00000283299, ENSG00000283515, ENTPD7, EPC1, EPCIP-AS1,
EPHA2, EPHB4, EPHX1, EPN1, EPS8, ERAL1, ERAP1, ERBB3, ERCC5, ERGIC1, ERI3, ERICH1, ERICH6, ERICH6-AS1, ERLIN2, ERRFI1, ESD, ESR2, ETHE1, ETV2, ETV4, ETV5, ETV6, EVL, EXD1,
EXD3, EXOC3L4, EXOC5, EXOC6B, EXOC7, EXOC8, EXOG, EXOSC3, EXOSC9, EZH1, F2RL1, FAAP20, FABP5P3, FAM133B, FAM13B, FAM174B, FAM174C, FAM184A, FAM187A, FAM193B, FAM20B, FAM222B, FAM227B, FAM234A, FAM234B,
FAM76B, FAM78B, FAM86FP, FAM86KP, FAM89B, FAN1, FANCE, FANCI, FAS, FAXDC2, FBLIM1, FBN2, FBRS, FBXL14, FBXL20, FBXO34, FBXO34-AS1, FBXO44, FCHSD2, FDFT1, FEM1C, FGD6, FGF1, FGF11, FGF9,
FGFR4, FGFRL1, FHAD1, FHIP2B, FHOD1, FILIP1, FIZ1, FJX1, FKBP3, FLJ33534, FLNA, FLOT2, FLT3LG, FLYWCH1-AS1, FNDC3A, FNIP1, FOSL1, FOSL2, FOXJ3, FOXN1, FOXQ1, FRAT1, FRAT2, FRG1HP, FRMD4B,
FSTL3, FTCD, FUNDC1, FUZ, FXR2, FXYD7, FYN, FZD2, FZD6, FZD9, G2E3, GABARAP, GABBR1, GADD45B, GALNT14, GALNT5, GAMT, GANC, GAPDH, GATA3, GATA3-AS1, GCC1, GCDH, GCHFR, GCNT2,
GDF5, GDF9, GFM1, GFRA1, GFRA2, GGA1, GGA3, GGCT, GGN, GGNBP2, GHDC, GINM1, GIPC1, GJC1, GLI3, GLIDR, GLO1, GLRX5, GLTC1, GLUD1, GLUD1P3, GLUD2, GLYATL1, GMEB1, GMEB2,
GMPPA, GNAL, GNAS, GNB2, GNGT1, GNL1, GNL3, GOLGA3, GOLGA4, GOLGA7, GOLIM4, GOLPH3, GOSR1, GPAM, GPC2, GPC6, GPM6B, GPR158, GPR85, GPS1, GPS2, GPSM1, GPX1, GRHL3, GRIN1,
GRK5, GSN, GSN-AS1, GSPT1, GSTA4, GSTCD, GSTO2, GSTZ1, GTF2A1, GTF2A1-AS1, GTF2B, GTF2F2, GTF2H1, GTF2IP12, GTF3C1, GTF3C2, GTF3C2-AS2, GTF3C5, GTPBP2, GTPBP3, GUCD1, GUK1, GULP1, GUSBP1, H3-3A,
H4C8, HAGHL, HAR1B, HARS1, HARS2, HAS2, HAUS5, HAUS5-DT, HBP1, HCFC1, HCG20, HCG27, HCN4, HDAC1, HDAC2, HDAC5, HDHD5, HDHD5-AS1, HEBP1, HECTD2, HEMK1, HERPUD1, HERPUD2, HERPUD2-AS1, HES2,
HES4, HEXA, HEXA-AS1, HEXIM1, HEY2, HGSNAT, HHAT, HIBADH, HIC1, HIF1AN, HINT3, HIP1, HIPK3, HIVEP3, HLA-DQA1, HLTF, HMG20B, HMGXB3, HMOX1, HNRNPF, HNRNPL, HNRNPU, HNRNPUL1, HOOK1, HOOK2,
HOXA13, HOXB3, HOXC5, HOXD13, HOXD3, HOXD8, HPS5, HRK, HROB, HSD11B1L, HSP90AB1, HSPA12A, HSPA4L, HSPBAP1, HTR7P1, HUS1, HYAL2, HYAL3, IDI1, IER5, IFFO2, IFRD1, IFRD2, IFT25, IFT38,
IFT56, IFT81, IGF1R, IGHMBP2, IGSF3, IKBIP, IKBKB, IKBKB-DT, IKZF3, IL12A, IL17RC, IL18R1, IL20RA, IL4I1, ILF3, ILF3-DT, INCA1, ING1, ING2, ING2-DT, INHA, INIP, INO80B, INO80B-WBP1, INPP5A,
INTS1, INTS11, INTS12, INTS5, INTS6, INTS6-AS1, IPO11, IQCH-AS1, IQCN, IQUB, IRAK4, IRF2BPL, IRF3, IRF5, IRF9, ISG15, ISLR2, ISYNA1, ITGA2B, ITGA3, ITGA6, ITGA7, ITGB1BP1, ITGB3BP, ITIH4,
ITPRIP, IZUMO4, JADE1, JAK2, JKAMP, JMJD8, JOSD1, JPX, KAT14, KAT6A, KAT6B, KATNBL1, KATNIP, KAZALD1, KBTBD4, KCNA1, KCNB1, KCNC1, KCND1, KCNIP2, KCNJ5, KCNK1, KCNK5, KCNQ4, KCP,
KCTD14, KCTD15, KCTD2, KCTD21, KCTD3, KCTD5, KDELR2, KDM1A, KDM3A, KDM4C, KDM5A, KGD4, KHSRP, KIAA0319L, KIAA1671, KICS2, KIF16B, KIF18B, KIF1C, KIF2A, KLF2, KLF7, KLHDC2, KLHDC8B, KLHDC9,
KLHL14, KLHL24, KLHL27, KLHL32, KLK10, KMT2B, KMT2C, KNL1, KPNB1, KPNB1-DT, KRABD3, KRABD5, KRAS, KRR1, KRT17, KRT18, KRT8, KXD1, L3HYPDH, LACC1, LACTB, LACTB2, LAMP1, LAMTOR2, LARP1,
LBHD1, LBX2, LCOR, LEPR, LEPROT, LGALS1, LGI4, LHX3, LHX9, LIG1, LIG4, LIMD1, LIN9, LINC00574, LINC00662, LINC00933, LINC01089, LINC01231, LINC01275, LINC01278, LINC01511, LINC01547, LINC01558, LINC01569, LINC01664,
LINC01775, LINC02172, LINC02202, LINC02361, LINC02532, LINC02572, LINC02593, LINC02608, LINC02777, LINC02851, LINC02893, LINC02987, LINGO1, LINS1, LIX1L-AS1, LMBR1, LMBR1L, LMCD1, LMF1, LMNA, LMNB1, LMNB1-DT, LMO2, LMOD1, LNPEP,
LNPK, LOC100421259, LOC101927143, LOC101927572, LOC101927993, LOC101928525, LOC101929073, LOC105369147, LOC105369728, LOC105370024, LOC105370047, LOC105370792, LOC105372480, LOC105376060, LOC105376892, LOC107984948, LOC124901355, LOC124903031, LOC124903670, LOC124905119, LOC127814295, LONRF1, LOXL1, LOXL1-AS1, LRFN3,
LRIG1, LRIG2, LRIG2-DT, LRP11, LRP3, LRP4-AS1, LRRC37A5P, LRRC42, LRRC49, LRRC59, LRRC8B, LRWD1, LSG1, LSM1, LSM2, LSM5, LUC7L3, LURAP1, LYAR, MACF1, MACROD1, MADD, MAEA, MAF1, MAFB,
MAFK, MAGI1, MAN2C1, MAP1S, MAP2K2, MAP2K3, MAP3K12, MAP3K13, MAP3K7, MAPKAPK2, MAPKAPK3, MARCHF4, MARCHF8, MARF1, MARK1, MARVELD2, MAST1, MAT2B, MBLAC2, MCC, MCEE, MCFD2, MCM3AP, MCM5, MCM8,
MCMBP, MCOLN1, MCTS1, MDM4, MECR, MED13, MED23, MED25, MED26, MED30, MED9, MEF2D, MEGF10, MEIS1, MEIS2, MEN1, MESD, METAP2, METTL9, MFAP1, MFAP4, MFSD11, MFSD12, MGAT1, MGMT,
MHENCR, MIB2, MICAL2, MICAL3, MICB, MICOS13, MICU3, MIDN, MIEN1, MIR1302-3, MIR194-1, MIR3190, MIR34AHG, MIR3613, MIR3659HG, MIR3913-1, MIR4482, MIR4500HG, MIR4530, MIR4648, MIR4669, MIR4734, MIR4757, MIR4999, MIR5188,
MIR615, MIR9-1HG, MITD1, MKRN1, MLEC, MLLT10, MLPH, MLXIP, MNT, MNX1, MOB3A, MON1A, MORN4, MPHOSPH10, MPP2, MPZL1, MROH6, MRPL1, MRPL14, MRPL16, MRPL21, MRPL28, MRPL30, MRPL44, MRPL48,
MRPL58, MRPS15, MRPS2, MRPS31, MRPS35, MRTFA, MSL1, MSL2, MSRB2, MT1F, MTA1, MTCL3, MTCP1, MTERF4, MTF2, MTFR1L, MTG2, MTHFD1L, MTHFD2L, MTHFR, MXD3, MXI1, MYCL, MYD88, MYL12-AS1,
MYL12B, MYL6, MYL6B, MYO15B, MYO18A, MYO1B, MYO1B-AS1, MYO3A, MYO9A, MZT2A, N4BP2, NAA30, NAA80, NAAA, NADK, NAGPA, NAP1L4, NAPA, NAPG, NATD1, NAV2, NAXE, NBDY, NBEA, NBPF12,
NBPF19, NBR2, NCAM1, NCAM1-AS2, NCAPD3, NCKAP5L, NCKIPSD, NCOA3, NCOA4, NCOA7, NCOR2, NCSTN, NDE1, NDUFA13, NDUFAF1, NDUFB3, NDUFC1, NDUFS3, NDUFS8, NDUFV1, NDUFV1-DT, NECAP2, NECTIN3, NEK4, NEK7,
NELFE, NEU3, NEXN, NFE2L2, NFKBIA, NFS1, NHERF1, NIBAN2, NICN1, NIN, NIPBL, NKX2-5, NME1, NME1-NME2, NME3, NMT1, NOC2L, NOG, NOL12, NOL4L, NOP16, NOSIP, NOXA1, NPAS3, NPR1,
NPTX1, NR1H2, NR1H3, NR2C2, NR2F1, NR2F6, NR3C2, NR4A1, NRBF2, NRBP1, NREP, NRXN2, NSD3, NSL1, NSRP1, NTAQ1, NTF3, NUCKS1, NUCLEOLIN, NUDT18, NUDT19, NUDT8, NUF2, NUMA1, NUP155,
NUP37, NUP43, NUP62, NUS1, NXN, OAZ2, OBSL1, ODAD1, ODC1, ODF2, OGT, OLA1, OLIG1, OPRL1, OSGIN1, OSMR, OXCT1, OXGR1, P2RX7, P3H3, P4HTM, PABPC1L, PAFAH1B1, PAFAH2, PAG1,
PALLD, PALM2, PALM2AKAP2, PAN3, PAPOLA, PAQR4, PARD3B, PARD6A, PARL, PARN, PARP10, PARP6, PARPBP, PAWR, PAWRP1, PAX2, PAX6, PAXBP1, PBRM1, PBX1, PBX3, PCAT19, PCBD1, PCBP4, PCDH7,
PCED1B, PCGF2, PCID2, PCK2, PCLAF, PCMT1, PCMTD2, PCSK4, PDE2A, PDE2A-AS1, PDE4A, PDE4C, PDE7A, PDE8A, PDGFB, PDHB, PDIA3, PDLIM7, PDXK, PEBP4, PEPD, PER1, PEX11A, PEX39, PEX5,
PFDN4, PFDN5, PFKFB4, PFKM, PFKP, PFN1, PGD, PHB1, PHF20, PHF21A, PHIP, PHKA1, PHKA2, PHLDA3, PHLDB1, PI4KA, PIAS4, PICART1, PIDD1, PIERCE1, PIGL, PIGM, PIGQ, PIK3R3, PIP4K2B,
PIP5K1A, PIR, PISD, PITPNA, PITPNC1, PITX1, PKM, PKNOX1, PLBD2, PLCB4, PLCXD1, PLD6, PLEKHG4, PLEKHG7, PLEKHM1, PLK3, PLXNB2, PMS2, PMS2CL, PNCK, PNKP, PNP, PNPLA6, PNRC1, POC5,
PODXL, POGLUT1, POGLUT3, POLD1, POLD2, POLDIP2, POLR2B, POLR3B, POLR3F, POLR3G, POLR3K, POMT2, POU3F1, PPARG, PPCDC, PPM1D, PPM1N, PPP1R14A, PPP1R16A, PPP1R1A, PPP1R42, PPP2R1B, PPP2R5B, PPP2R5E, PPP3CB,
PPP3CB-AS1, PPP3CC, PPP5D1P, PPT1, PRDX1, PRDX2, PRKAR1A, PRKCD, PRKCE, PRKCI, PRKCQ, PRKCQ-AS1, PRKD2, PRKG1, PRMT5, PRPF40A, PRR14, PRR3, PRR5L, PRRC2A, PRRC2B, PRRG2, PRSS16, PRSS23, PSAPL1,
PSEN2, PSMC2, PSME3IP1, PSTK, PTCH1, PTCH2, PTER, PTGER4, PTK6, PTK7, PTMA, PTOV1, PTOV1-AS1, PTPA, PTPN1, PTPN21, PTPN4, PTPRF, PTPRG, PTPRS, PTPRU, PTPRZ1, PTTG1IP, PURB, PURG,
PUS7L, PUSL1, PWWP3A, PXN, QRICH1, R3HCC1, R3HDM2, R3HDM2-DT, RAB11A, RAB11B, RAB11FIP1, RAB23, RAB26, RAB2B, RAB37, RAB3IL1, RAB4A, RAB4A-AS1, RABEP2, RABGGTA, RAC1, RAC3, RACGAP1, RAD1, RAD23B,
RAD51B, RAD52, RANBP1, RANBP9, RAP1GAP, RARA, RASAL2, RASAL2-AS1, RASGEF1B, RASSF8, RASSF8-AS1, RAVER2, RB1, RB1-DT, RBAK, RBAK-RBAKDN, RBBP5, RBBP7, RBCK1, RBFOX2, RBM15B, RBM27, RBM27-POU4F3, RBM28, RBM3,
RBM8A, RBP7, RBPMS, RBPMS-AS1, RCAN1, RCAN3, RCN1, RCOR1, REEP4, REEP6, RESF1, REST, REV3L, REXO4, RFC1, RFT1, RFTN1, RFX1, RFXANK, RGMB, RGMB-AS1, RGS10, RGS19, RGS20, RGS3,
RGS5, RGS9, RHBDD1, RHOBTB2, RHOF, RHOJ, RIC8A, RILP, RILPL2, RIT1, RMC1, RMDN3, RMND1, RMP64, RN7SK, RN7SKP114, RN7SL743P, RNASEH2B, RNF14, RNF150, RNF225, RNF227, RNF43, RNF44, RNF6,
RNU6-1039P, RNU6-1228P, RNU7-27P, RNVU1-14, RNY3, ROBO1, ROMO1, RPA2, RPH3AL, RPL21P122, RPL23A, RPL23AP82, RPL26L1, RPL26L1-AS1, RPL27, RPL3, RPL31, RPL36, RPL5, RPLP2, RPP40, RPS12, RPS14, RPS17, RPS26,
RPS6KA1, RPSAP31, RPTOR, RRAS, RRM1, RRP15, RSPH3, RSPRY1, RTEL1, RTL6, RTL8B, RTN2, RTTN, RUBCNL, RUVBL1, RUVBL2, RWDD3, RWDD3-DT, RWDD4, S100A11, S100A2, S100PBP, SACM1L, SAMD11, SAR1B,
SATB2, SAXO3, SAYSD1, SBDS, SBDSP1, SBK1, SCAMP1, SCAMP2, SCARB1, SCARNA16, SCNN1A, SCRIB, SCRN3, SDF2, SDK2, SEC13, SEC14L1, SEC22B, SEC22C, SEC23IP, SEC24D, SEC31A, SECTM1, SEH1L, SELENOH,
SELENOW, SEMA6A, SEMA6C, SEMA6D, SENP1, SENP2, SENP3, SENP8, SEPHS1, SEPTIN7P13, SEPTIN8, SEPTIN9, SERGEF, SERPINB6, SERPINE1, SERTAD3, SERTM1, SETD1A, SETD5, SETDB2, SF1, SF3A2, SF3A3, SFN, SFXN5,
SGK3, SGMS1, SH2B3, SH3BGR, SH3BGRL3, SH3BP1, SH3GLB1, SH3RF2, SHARPIN, SHKBP1, SHLD2, SIAH1, SIDT2, SIGIRR, SIK3, SIM1, SIN3A, SIPA1L1, SIRT1, SIRT4, SKIC2, SLAIN2, SLBP, SLC10A7, SLC16A1,
SLC16A11, SLC16A6, SLC25A1, SLC25A28, SLC25A37, SLC25A51, SLC27A6, SLC29A2, SLC2A8, SLC35B1, SLC35E2B, SLC36A1, SLC39A11, SLC39A3, SLC39A7, SLC43A2, SLC44A1, SLC49A4, SLC6A1, SLC6A8, SLC7A1, SLC7A7, SLC8A2, SLC9A1, SLC9A7,
SLC9D1, SLCO4A1, SLCO5A1, SLFNL1, SLIT3, SLX9, SMAD2, SMAP2, SMARCD2, SMCR5, SMG1P3, SMG5, SMG7, SMG7-AS1, SMIM12, SMIM13, SMIM2-AS1, SMIM45, SMOX, SMS, SMTNL2, SNAP29, SNAP47, SNAPC2, SNAPIN,
SNED1, SNHG10, SNHG20, SNHG29, SNHG31, SNHG32, SNORA13, SNORA26, SNORA48, SNORD13, SNORD42B, SNORD48, SNRNP25, SNRNP35, SNRNP70, SNRPD3, SNUPN, SNX11, SNX13, SNX15, SNX17, SNX2, SOCS1, SOCS2, SOX5,
SOX8, SP3, SPAG5, SPAG7, SPAG8, SPAG9, SPATA13, SPECC1, SPECC1L, SPECC1L-ADORA2A, SPHK1, SPINT2, SPOUT1, SPRED1, SPRED2, SPRED3, SPRTN, SPRY2, SPRYD4, SPTBN4, SPTBN5, SRCIN1, SREBF2, SREK1, SRSF2,
SS18, SS18L2, SSBP4, SSTR5, SSTR5-AS1, STAG3, STAG3L3, STAG3L5P, STARD10, STAT3, STAT5A, STEAP1, STK10, STK35, STK38L, STKLD1, STMN1, STMN3, STOML1, STON2, STRA6, STRN3, STT3A, STT3A-AS1, STUB1,
STUM, STX16, STX16-NPEPL1, STX18, STX18-AS1, STX1B, STX6, STXBP1, SUDS3, SUGT1P3, SUN2, SUPT5H, SUPT6H, SURF4, SVIL, SVOP, SYNCRIP, SYNDIG1, SYNGR2, SYNGR4, SYNPO, SYT5, SYTL3, SYVN1, SZRD1,
TAB2, TAF11, TAF5L, TAFA2, TAFAZZIN, TALDO1, TAOK1, TARBP2, TARS1, TARS2, TASOR, TASP1, TATDN3, TBC1D19, TBC1D4, TBC1D5, TBC1D9, TBCD, TBKBP1, TBPL1, TBX20, TCEA2, TCEAL9, TCF12, TCFL5,
TDH, TDRKH, TEDC2-AS1, TEFM, TENM3, TENT5B, TESK2, TEX2, TFAP4, TFRC, TGFB1I1, TGFB3, TGFBI, TGFBR3, THAP10, THAP9, THAP9-AS1, THBS1, THEM4, THEM5, THTPA, THUMPD1, THUMPD3-AS1, TIGD6, TIMM8A,
TIPIN, TJP3, TLCD2, TLCD3B, TLCD4, TLCD4-RWDD3, TLE2, TLE3, TLE5, TLK2, TM2D1, TM2D2, TM4SF19-AS1, TMCC2, TMEM121B, TMEM143, TMEM145, TMEM147, TMEM147-AS1, TMEM179, TMEM18, TMEM18-DT, TMEM184B, TMEM186, TMEM187,
TMEM221, TMEM222, TMEM230, TMEM248, TMEM255A, TMEM39A, TMEM39B, TMEM41A, TMEM51, TMEM51-AS1, TMEM63A, TMEM63B, TMEM79, TMEM87A, TMSB10, TMT1A, TMX2, TMX2-CTNND1, TNFRSF11A, TNFRSF21, TNFRSF25, TNFRSF8, TNK2, TNKS2-DT, TNNT1,
TNNT2, TNPO1, TNPO2, TNRC6B, TNS1, TOMM34, TOMM40L, TOP1, TOP3B, TOP6BL, TOR3A, TOX4, TP53BP2, TP53RK, TP53TG1, TPD52, TRAF3IP2-AS1, TRAF4, TRAJ7, TRAPPC11, TRDMT1, TRIB1, TRIM13, TRIM2, TRIM37,
TRIM65, TRIM7, TRIP4, TRIP6, TRMT1, TRMT2A, TRMT6, TRRAP, TRUB1, TRUB2, TSC2, TSC22D4, TSFM, TSHZ2, TSKU, TSKU-AS1, TSNAX, TSNAX-DISC1, TSNAX-DT, TSPAN15, TSPAN3, TSPAN9, TSPEAR-AS1, TSPO, TSSK6,
TTC21B, TTC23, TTC28, TTC28-AS1, TTC4, TTC5, TTC7A, TTI2, TTLL12, TUBA1A, TUBA1C, TUBGCP4, TUT1, TXLNB, TXLNG, TXNDC11, TXNRD1, TYW1, TYW1B, U47924.2, UACA, UBA52, UBALD2, UBAP2, UBC,
UBE2A, UBE2D3, UBE2E1, UBE2G1, UBE2I, UBE2Q2, UBE2Q2P1, UBE2Q2P13, UBL7, UBL7-DT, UBQLN1-AS1, UBQLN4, UFC1, ULK3, UNC5B-AS1, UNG, UNKL, UPF3B, UQCC2, UQCRQ, URB2, URGCP, USF3, USP15, USP2,
USP2-AS1, USP20, USP22, USP30, USP35, USP36, USP45, UTP23, UTP3, UVSSA, VAPA, VASP, VDAC3, VEZT, VGLL2, VILL, VMA12, VMP1, VPS25, VPS26B, VPS50, VPS51, VPS9D1, VWA2, VWA7,
WARS1, WBP4, WDR11, WDR11-DT, WDR13, WDR25, WDR26, WDR36, WDR37, WDR70, WDR76, WDR83, WDR83OS, WDR90, WDR93, WDSUB1, WDTC1, WIF1, WIPF2, WNT2B, WNT5A, WRN, WWTR1, XKR6, XKR8,
XKR9, XPO6, XPO7, XRCC6, XTBD1, XXYLT1, XYLB, YARS1, YBEY, YDJC, YPEL3, YPEL5, Y_RNA, Z82244.2, Z99943.1, ZBED3, ZBED3-AS1, ZBTB22, ZBTB35, ZBTB38, ZBTB45, ZBTB49, ZBTB7C, ZBTB8A, ZC3H12A,
ZC3H14, ZC3H6, ZCCHC7, ZDBF2, ZDHHC1, ZDHHC17, ZEB2, ZEB2-AS1, ZFHX2, ZFP69, ZFPM1, ZFTA, ZFX, ZFX-AS1, ZHX1, ZHX1-C8orf76, ZIC2, ZKSCAN2, ZNF165, ZNF217, ZNF22-AS1, ZNF267, ZNF271P, ZNF276, ZNF28,
ZNF280D, ZNF292, ZNF335, ZNF382, ZNF391, ZNF394, ZNF408, ZNF417, ZNF420, ZNF426, ZNF426-DT, ZNF433, ZNF433-AS1, ZNF44, ZNF442, ZNF500, ZNF506, ZNF524, ZNF526, ZNF527, ZNF544, ZNF555, ZNF561, ZNF561-AS1, ZNF562,
ZNF563, ZNF567, ZNF577, ZNF580, ZNF581, ZNF589, ZNF593, ZNF596, ZNF608, ZNF609, ZNF629, ZNF641, ZNF649-AS1, ZNF654, ZNF672, ZNF674, ZNF674-AS1, ZNF687, ZNF691, ZNF691-DT, ZNF692, ZNF692-DT, ZNF70, ZNF703, ZNF714,
ZNF783, ZNF792, ZNF813, ZNF823, ZNF827, ZNF83, ZNF845, ZNF850-DT, ZNF862, ZSCAN22, ZSCAN29, ZSCAN30, ZSWIM2, ZSWIM6, ZSWIM8, ZSWIM9, ZZZ3
